Organism: Homo sapiens
Source: MSigDB 2026.2.Hs, GO biological process

Members (5):
GHSR, ADRA2A, ADRA2C, ADRA2B, P2RY1

Gene set: GOBP_NEGATIVE_REGULATION_OF_NOREPINEPHRINE_SECRETION
negative regulation of norepinephrine secretion
Exact source: GO:0010700
